Organism: Caenorhabditis elegans
Source: WormBase phenotype annotations

Genes whose perturbation gives this phenotype (8):
- gas-1 (putative NADH dehydrogenase): (allele) WBPaper00002037; (RNAi) WBPaper00028429
- gas-2: (allele) WBPaper00002037
- nduf-6 (putative NADH dehydrogenase): (RNAi) WBPaper00028429
- ndus-8 (putative NADH dehydrogenase): (RNAi) WBPaper00028429
- nuo-1 (NADH dehydrogenase): (RNAi) WBPaper00028429
- unc-64 (Syntaxin-1A homolog): (allele) WBPaper00004721
- unc-79 (Uncoordinated protein 79): (allele) WBPaper00000958
- unc-80 (Protein unc-80): (allele) WBPaper00000958

Phenotype: halothane hypersensitive
Animals respond to the lipid-soluble anesthetic halothane at lower concentrations or shorter response times compared to control animals.
Identifier: WBPhenotype:0001611
Parent terms: is a anesthetic hypersensitive; is a chemical hypersensitive
